ethanol catabolic process (GO:0006068)
Mus musculus, miEAA, GO Annotations indirect mature

microRNAs (2):
mmu-miR-301b-3p mmu-miR-5135
